# absent ductus venosus

Organism: Rattus norvegicus
Source: Rat Genome Database, Mammalian Phenotype annotations

absence of the embryonic connection between the portal vein and inferior vena cava formed by the left umbilical vein that allows oxygenated blood to bypass the developing liver during the time when this connection is normally open; this normally closes during development to adulthood

Genes whose perturbation gives this phenotype (1):
- Ahr (aryl hydrocarbon receptor): PMID:23859880

Identifier: MP:0013880
Synonyms: absence of ductus venosus
Parent terms: is a abnormal ductus venosus morphology
